Gene set: abnormal pancreatic beta cell morphology
Species: Mus musculus (genes given as human orthologs)
Database: Harmonizome dataset MPO Gene-Phenotype Associations
Description: any structural anomaly of a cell that secretes insulin and is located towards the center of the islets of Langerhans in the pancreas (Mammalian Phenotype Ontology, MP_0005217)
Link: http://www.informatics.jax.org/searches/Phat.cgi?id=MP:0005217
Set type: phenotype
Association: gene-phenotype associations from phenotyping studies of knockout mice
Measurement: association by various assays depending on phenotype

Genes (97):
SERTAD1 TLE3 RPS6 PRF1 ONECUT1 BGLAP GLIS3 CDK4 TLR2 BID NKX2-2 GCGR PARG DACH1 ILDR2 ARX IRS1 AKT2 HNF1A LEP PGR TLR3 NEUROD1 GHR CPE
PDX1 DNAJC3 MNX1 WFS1 INS ANXA7 SEC61A1 BRD2 PCSK2 AKAP5 EIF2AK3 ABCC8 SCG5 INSM1 FGF10 CD38 CADM1 SLC8A1 PAX4 KL NKX6-1 PRKCD AQP7 RPS6KB1 SOX9
RPSA COL5A3 PIK3CA PAX2 MEN1 GCK ATF4 INSR RIPPLY3 AGPAT2 NEUROG3 MIR375 ALX3 ATXN2 SLC2A2 ALMS1 GDF11 PRLR HPRT1 CYB5R4 ADIPOR2 MIR184 MYD88 IRS2 SSTR5
PTPN1 SEC23B PTTG1 SEL1L CACNA1D EGFR INSL5 OSMR LEPR B2M SYTL4 STAT4 FSTL3 CREBBP RASGRF1 PAX6 ASIP MMUT SIDT2 SPOP E2F1 LIPE
